GO term: leucine-tRNA ligase activity
Species: Homo sapiens
Database: Gene Ontology annotations
Description: Catalysis of the reaction: leucine + ATP + tRNA(Leu) = AMP + diphosphate + 2 H+ + Leu-tRNA(Leu).
Identifier: GO:0004823
Synonyms: leucyl-tRNA synthetase activity
Parent terms: is a aminoacyl-tRNA ligase activity
Aspect: molecular function
Evidence codes: IBA biological aspect of ancestor; IDA direct assay; IEA electronic annotation; NAS non-traceable author statement; TAS traceable author statement

Genes annotated directly (2):
- LARS2 (leucyl-tRNA synthetase 2, mitochondrial): enables, IDA PMID:10684970; IDA PMID:26537577; TAS; IEA; 1 more
- LARS1 (leucyl-tRNA synthetase 1): enables, IDA PMID:25051973; TAS; IEA; IBA

Complexes and other annotated entities (1):
- Multiaminoacyl-tRNA synthetase complex: enables, NAS PMID:32644155
